Organism: Mus musculus
Source: Alliance of Genome Resources curated wild-type expression
Aspect: anatomical structure

Genes expressed here (78):
- Aldh1a2 (aldehyde dehydrogenase family 1, subfamily A2): (TS22, RNA in situ) PMID:11472854
- Aldh1a3 (aldehyde dehydrogenase family 1, subfamily A3): (TS22, RNA in situ) PMID:16615129; (TS26, RNA in situ) PMID:15161092
- Atoh1 (atonal bHLH transcription factor 1): (TS21, knock-in reporter) PMID:35038200
- Boc (BOC cell adhesion associated, oncogene regulated): (TS20, RNA in situ) PMID:29139542
- Casz1 (castor zinc finger 1): (TS22, knock-in reporter) PMID:35320729
- Ccdc50 (coiled-coil domain containing 50): (TS28, immunohistochemistry) PMID:17503326
- Col2a1 (collagen, type II, alpha 1): (TS20, immunohistochemistry) PMID:1879364
- Ctbp2 (C-terminal binding protein 2): (TS28, immunohistochemistry) PMID:24460873
- Cthrc1 (collagen triple helix repeat containing 1): (TS26, knock-in reporter) PMID:18606138
- Cyp26b1 (cytochrome P450, family 26, subfamily b, polypeptide 1): (TS26, RNA in situ) PMID:15161092
- Dab2 (disabled 2, mitogen-responsive phosphoprotein): (TS27, immunohistochemistry) PMID:30061390
- Dll1 (delta like canonical Notch ligand 1): (TS23, RNA in situ) PMID:10473135; (TS24, knock-in reporter) PMID:10473135
- Dlx3 (distal-less homeobox 3): (TS21, RNA in situ) PMID:7893603
- Dnah5 (dynein, axonemal, heavy chain 5): (TS28, RNA in situ) PMID:25904789
- Eya1 (EYA transcriptional coactivator and phosphatase 1): (TS21, knock-in reporter) PMID:18678597
- Eya2 (EYA transcriptional coactivator and phosphatase 2): (TS22, knock-in reporter) PMID:33715274
- Fgf10 (fibroblast growth factor 10): (TS27, RNA in situ) PMID:12761848
- Fgfr1 (fibroblast growth factor receptor 1): (TS27, immunohistochemistry) PMID:30061390; (TS26, immunohistochemistry) PMID:30061390
- Fut4 (fucosyltransferase 4): (TS23, immunohistochemistry) PMID:8593669; (TS20, immunohistochemistry) PMID:8593669; 3 more
- Gab1 (growth factor receptor bound protein 2-associated protein 1): (TS27, knock-in reporter) PMID:29408807
- Gata2 (GATA binding protein 2): (TS22, RNA in situ) PMID:15499560; (TS24, immunohistochemistry) PMID:20652952; 1 more
- Gfi1 (growth factor independent 1 transcription repressor): (TS25, knock-in reporter) PMID:31077553; (TS22, knock-in reporter) PMID:31077553; 6 more
- Grxcr2 (glutaredoxin, cysteine rich 2): (TS28, RNA in situ) PMID:25904789
- Hmx2 (H6 homeobox 2): (TS21, knock-in reporter) PMID:11748138; (TS26, knock-in reporter) PMID:11748138
- Itga2 (integrin alpha 2): (TS24, RNA in situ) PMID:10742111
- Itga3 (integrin alpha 3): (TS24, RNA in situ) PMID:10742111
- Itga6 (integrin alpha 6): (TS24, RNA in situ) PMID:10742111
- Itga8 (integrin alpha 8): (TS24, RNA in situ) PMID:10742111; (TS27, immunohistochemistry) PMID:10742111; 1 more
- Itgav (integrin alpha V): (TS24, RNA in situ) PMID:10742111
- Itgb1 (integrin beta 1 (fibronectin receptor beta)): (TS24, RNA in situ) PMID:10742111
- Jag1 (jagged 1): (TS20, immunohistochemistry) PMID:16410827; (TS20, RNA in situ) PMID:10473135
- Kcnq4 (potassium voltage-gated channel, subfamily Q, member 4): (TS28, RT-PCR) PMID:17699675; (TS27, RT-PCR) PMID:17699675; 4 more
- Kif3a (kinesin family member 3A): (TS27, immunohistochemistry) PMID:30061390
- Ldb3 (LIM domain binding 3): (TS28, immunohistochemistry) PMID:25904789
- Lhx3 (LIM homeobox protein 3): (TS22, immunohistochemistry) PMID:31077553; (TS25, immunohistochemistry) PMID:31077553
- Lmod1 (leiomodin 1 (smooth muscle)): (TS28, immunohistochemistry) PMID:25904789
- Lmod3 (leiomodin 3 (fetal)): (TS28, immunohistochemistry) PMID:25904789
- Lrig1 (leucine-rich repeats and immunoglobulin-like domains 1): (TS26, immunohistochemistry) PMID:24086156
- Lrig2 (leucine-rich repeats and immunoglobulin-like domains 2): (TS24, knock-in reporter) PMID:24086156; (TS28, knock-in reporter) PMID:24086156
- Mir140 (microRNA 140): (TS27, RNA in situ) PMID:20467336
- Mir182 (microRNA 182): (TS27, RNA in situ) PMID:20467336
- Mir183 (microRNA 183): (TS26, RNA in situ) PMID:21360794; (TS28, RNA in situ) PMID:21360794; 1 more
- Mir376b (microRNA 376b): (TS27, RNA in situ) PMID:23136997
- Mir6715 (microRNA 6715): (TS27, RNA in situ) PMID:24942165
- Mirc35hg (microRNA cluster 35, host gene): (TS28, knock-in reporter) PMID:23341629
- Msrb3 (methionine sulfoxide reductase B3): (TS28, immunohistochemistry) PMID:24191262; (TS21, immunohistochemistry) PMID:24191262
- Mycn (Mycn proto-oncogene, bHLH transcription factor): (TS20, RNA in situ) PMID:21448975
- Myo6 (myosin VI): (TS21, immunohistochemistry) PMID:12441305; (TS21, immunohistochemistry) PMID:31077553; 4 more
- Myo7a (myosin VIIA): (TS28, immunohistochemistry) PMID:30410537; (TS28, immunohistochemistry) PMID:25904789; 9 more
- Myo9a (myosin IXa): (TS24, RNA in situ) PMID:10409426
- Nefm (neurofilament, medium polypeptide): (TS20, immunohistochemistry) PMID:11793341
- Nox3 (NADPH oxidase 3): (TS27, RT-PCR) PMID:27792272; (TS25, RT-PCR) PMID:27792272; 2 more
- Oc90 (otoconin 90): (TS25, RT-PCR) PMID:27792272; (TS24, immunohistochemistry) PMID:12651873; 3 more
- Otog (otogelin): (TS21, immunohistochemistry) PMID:11506947; (TS23, immunohistochemistry) PMID:11506947; 1 more
- Otol1 (otolin 1): (TS28, RT-PCR) PMID:27792272; (TS27, immunohistochemistry) PMID:21655225; 6 more
- Otop1 (otopetrin 1): (TS25, RT-PCR) PMID:27792272; (TS24, RNA in situ) PMID:12651873; 2 more
- Pax2 (paired box 2): (TS23, immunohistochemistry) PMID:30410537; (TS28, immunohistochemistry) PMID:30410537; 1 more
- Pcdh15 (protocadherin 15): (TS27, immunohistochemistry) PMID:30061390
- Pcsk5 (proprotein convertase subtilisin/kexin type 5): (TS26, RNA in situ) PMID:20882679
- Prox1 (prospero homeobox 1): (TS23, immunohistochemistry) PMID:30410537; (TS24, immunohistochemistry) PMID:30410537
- Prps1 (phosphoribosyl pyrophosphate synthetase 1): (TS26, RNA in situ) PMID:20021999
- S100a1 (S100 calcium binding protein A1): (TS26, immunohistochemistry) PMID:16410827
- Serpinb6a (serine (or cysteine) peptidase inhibitor, clade B, member 6a): (TS21, immunohistochemistry) PMID:20451170
- Shank1 (SH3 and multiple ankyrin repeat domains 1): (TS28, immunohistochemistry) PMID:24460873
- Shh (sonic hedgehog signaling molecule): (TS22, immunohistochemistry) PMID:12167401
- Slc17a8 (solute carrier family 17 (sodium-dependent inorganic phosphate cotransporter), member 8): (TS24, immunohistochemistry) PMID:29706463; (TS28, immunohistochemistry) PMID:29706463; 2 more
- Slc26a4 (solute carrier family 26, member 4): (TS27, immunohistochemistry) PMID:31695761; (TS24, immunohistochemistry) PMID:31695761
- Sox10 (SRY (sex determining region Y)-box 10): (TS24, RNA in situ) PMID:11113541
- Sox2 (SRY (sex determining region Y)-box 2): (TS26, immunohistochemistry) PMID:30410537; (TS28, immunohistochemistry) PMID:17604700; 5 more
- Sparcl1 (SPARC-like 1): (TS27, RT-PCR) PMID:27792272; (TS28, immunohistochemistry) PMID:27792272; 3 more
- Spp1 (secreted phosphoprotein 1): (TS24, immunohistochemistry) PMID:30455179; (TS28, immunohistochemistry) PMID:30455179; 3 more
- Strc (stereocilin): (TS28, immunohistochemistry) PMID:21165971
- Sulf1 (sulfatase 1): (TS27, RNA in situ) PMID:25370455
- Sulf2 (sulfatase 2): (TS27, RNA in situ) PMID:25370455; (TS25, RNA in situ) PMID:25370455; 1 more
- Tecta (tectorin alpha): (TS27, RNA in situ) PMID:10023815; (TS21, RNA in situ) PMID:10023815; 1 more
- Tectb (tectorin beta): (TS27, RNA in situ) PMID:10023815; (TS28, RNA in situ) PMID:10023815
- Tjp2 (tight junction protein 2): (TS24, immunohistochemistry) PMID:20602916; (TS27, immunohistochemistry) PMID:20602916
- Zbtb11 (zinc finger and BTB domain containing 11): (TS21, RNA in situ) PMID:15031101

Structure: utricle epithelium
Identifier: EMAPA:17295
Parent terms: is a inner ear epithelium; part of utricle
